Organism: Caenorhabditis elegans
Source: WormBase anatomy annotations

Genes expressed here (6):
- pes-1 (Forkhead box protein pes-1): WBPaper00040986; WBPaper00001926
- hcp-3 (Histone H3-like centromeric protein hcp-3): uncertain, WBPaper00005281
- nhr-2 (Nuclear hormone receptor family member nhr-2): WBPaper00040986 | uncertain, WBPaper00002779
- ten-1 (EGF-like domain-containing protein;Teneurin-1;Tox-GHH domain-containing protein): WBPaper00025239
- elt-6 (Transcription factor elt-6): WBPaper00004833
- egl-18 (Putative transcription factor egl-18): WBPaper00004833

Genes expressed here: WBPaper00040986 (15):
aptf-4 B0310.2 die-1 egl-27 F38C2.7 his-72 hlh-26 hmg-11 hnd-1 hsp-3 lsy-27 ref-1 sdz-28 skr-8 tbx-11

Structure: ABprpap
embryonic cell
Identifier: WBbt:0006013
Parent terms: is a embryonic cell
